# SNU8

Organism: Homo sapiens
Source: Harmonizome dataset DepMap CRISPR Gene Dependency
Set type: cell line
Association: gene-cell line associations by sensitivity of cell line to gene knockdown
Measurement: relative cell proliferation

cell line derived from ovary (Cancer Cell Line Encyclopedia)

Genes (385):
NFKBIZ, PPP1R12C, PPM1F, PMEPA1, PDLIM7, SOX17, CASP1, CMAS, TBC1D10A, LIF, BMPR2, MARF1, SSR1, SPEN, NFIB, MPI, USP34, CSNK2A1, NFKB2, NCOR2, ASH1L, LHX1, AP3D1, EEF1E1, CASZ1,
TRAF3, IVNS1ABP, LYSET, KHDRBS1, WT1, SPPL3, SLC39A1, ARHGAP1, KAT6A, B3GNT2, FOSL2, CSK, MTMR14, TP53BP2, SSR3, MYRF, SLC16A7, CCDC106, LRP8, ESRP1, UBALD2, TM9SF2, MTRR, PARD3, SEPTIN2,
PLSCR3, PRSS27, MESD, DLG5, COL11A2, HSPA4, EEIG1, RAPGEF2, TFG, PPM1A, C19orf18, SPOP, SLC35A1, FLCN, BICDL1, HABP2, ARHGAP29, MPHOSPH6, KIDINS220, SMURF1, CCNE1, CXCR2, NCOA5, MELK, FBXL18,
TCEANC, PAX8, PBRM1, ZNF638, PHACTR4, HIBADH, BHLHE41, TMEM208, CCDC93, SPG21, XPR1, PPIP5K2, VPS26A, TNFAIP3, CTNNA1, CTNND1, TNFSF13, PHF23, ZNF281, ACSL4, CYLD, CYRIB, STK39, AUP1, MLLT10,
MAP3K7, DOT1L, MTR, USB1, LEMD3, SAMD4A, VWC2, ASAP2, LRCH4, PARD6B, FTCD, WDR59, SLC1A5, VPS39, B3GNT5, SPATA13, HBM, VPS4B, SP3, KIF15, GDAP2, TRMT1, PAK2, COMMD2, TMOD2,
OGA, PKN1, IKBKG, SLC12A7, HTT, TUB, PSMC3IP, PPCDC, PEX2, IPMK, PAK4, SETD1B, DNAJC2, CT47B1, WDR4, MKNK1, AKT2, ERBB3, AFF4, MAPK1, SACK1H, MAPKAP1, PSG3, NEK2, TAX1BP3,
GNPNAT1, SH2B3, UGCG, PUM1, MUCL1, REXO1, GALE, BMAL1, CLPS, F11R, SVIL, MVB12A, ZNF17, ZNF707, EHF, KMT2A, MED25, MMACHC, PEX1, HIF1AN, TBXAS1, VEZF1, ZFAT, HOXC12, XPO4,
KIF26A, PTGES3, JUN, TTC31, WASHC5, CEACAM8, ZFP91, FGFR1OP2, MBNL1, UAP1, PTPRCAP, LAMTOR1, RAB5B, ANKRD52, USH1G, DMPK, GPATCH8, TRIM17, IL17D, RANBP3, WASHC3, MICAL2, TM2D2, BRPF1, NEURL4,
SKOR1, BMP8A, PYGO2, MDH1, ERBB2, ZNF230, SHOC2, ARID4B, DIAPH3, OR1D5, MND1, CNEP1R1, OTP, RNF43, UGP2, ZNF141, PEX3, CPSF7, RAD52, FH, BLM, CPLX2, SP2, BRD7, SMTN,
PSMF1, SLC7A1, TEAD3, EGFR, HOXA11, ODAD1, FUBP1, MIB1, GYPA, TRIM65, DPH6, CDKN2D, IFNA7, ALKBH8, NFKBIB, SYDE2, ADAT2, MIMS1, WDR86, CYB5R1, SPECC1L, SLC2A3, CBX8, HELZ2, ABCD1,
PPP4R3A, MAP2, NHERF1, GTSE1, BRI3, ZBTB34, FKBP1A, SLC16A6, IL12RB2, CCDC22, JDP2, CXXC1, MAVS, MAB21L2, MED16, ERP29, ARHGAP32, TROAP, PXN, HK2, SECISBP2, PDE12, TEAD1, AKAP8, ZCCHC10,
IQGAP3, USH2A, GJD2, PPCS, GLS, SLC31A1, SEPHS1, MYD88, MYBPH, ASF1A, REEP5, RIF1, UBE2A, E2F3, ZNF417, NTN1, ZZZ3, LDB1, KIF2C, SLC35A3, KLHL7, CBFB, MPRIP, OTUD5, C16orf89,
RBM27, PNPO, STRIP1, SREBF1, HVCN1, PMM2, UBP1, UNC45A, RBM15, MAEA, PCDHGB4, KMT5B, KRT7, IST1, CEPT1, IFNA21, TRAF2, VEZT, MLEC, RBM6, ESRRA, ELF2, SENP5, PKN2, OR5M8,
YAP1, EHBP1L1, RPIA, ZRANB2, NPBWR2, PGM3, CHD8, VKORC1L1, YTHDF2, CD2BP2, HSD17B1, KNTC1, NKAPD1, VASP, SPATC1L, SMUG1, FRAT2, ZFP36L1, ZNRF1, DBN1, MED15, CYB5B, SPSB1, PRR11, SLC7A5,
CTTNBP2NL, NUPR2, POLG, CDC25B, IKBKB, ZFAND5, RBM12B, DBX2, MTHFD1, PPP6C, LAIR1, NUCKS1, HEMK2, ARHGEF7, LUC7L2, NEURL2, TNIP1, KLRC2, PDCL, AFDN, ZBTB12, OR51V1, OR5T2, AIMP1, INTS13,
ATAD3B, RRAGC, DHODH, PSG2, LGALS7, ELOF1, PABIR1, HSPB6, RSRC2, CLDN1

Link: https://depmap.org/portal/cell_line/ACH-000460
